Pathway: PID_ALK2_PATHWAY
Species: Rattus norvegicus
Database: MSigDB C2, Enrichment Map gene sets
Note: members projected from human orthologs

Genes (11):
Acvr1, Smad4, Amhr2, Bmpr2, Amh, Smad5, Fkbp1a, Tlx2, Smad1, Smad9, Bmp7
